Organism: Homo sapiens
Source: Probes & Drugs

Targets (6):
- FFP: biochemical pActivity 4.35
- KMT2A (lysine methyltransferase 2A): biochemical pActivity 4.45
- LMNA (lamin A/C): biochemical pActivity 4.95
- MAPT (microtubule associated protein tau): biochemical pActivity 5.3
- MEN1 (menin 1): biochemical pActivity 4.45
- SMN1 (survival of motor neuron 1, telomeric): biochemical pActivity 4.85

Compound: WAY-217220
